Organism: Mus musculus
Source: CellMarker 2.0
Tissue: Lymph node
Condition: normal

Marker genes (1):
- Cd69 (CD69 antigen): experiment (PMID 25186098)

Cell type: Activated T cell, Lymph node
Cell Ontology: CL:0000084
Papers: Immunophenotyping does not improve predictivity of the local lymph node assay in mice. Journal of applied toxicology : JAT 2014 (PMID 25186098)
